Relations of Saccharomyces cerevisiae BTS1 in curated interaction databases, through Pathway Commons

BTS1 interacts with CCR4 (BioGRID) [PMID 29158339]; NAB2 (BioGRID) [PMID 19840948]; SSA1 (IntAct) [PMID 19536198]; SSA2 (IntAct) [PMID 16429126, 19536198].